Organism: Rattus norvegicus
Source: miEAA, GO Annotations indirect mature

microRNAs (11):
- rno-miR-133a-3p
- rno-miR-34a-5p
- rno-miR-30b-5p
- rno-miR-30c-5p
- rno-miR-27b-3p
- rno-miR-190a-5p
- rno-miR-208b-3p
- rno-miR-1-3p
- rno-miR-107-3p
- rno-miR-181a-5p
- rno-miR-30a-5p

microRNA set: response to antibiotic (GO:0046677)
